Organism: Xenopus tropicalis
Source: Gene Ontology annotations
Aspect: molecular function
Evidence codes: IBA biological aspect of ancestor

Genes annotated directly (1):
- ccr7: enables, IBA

GO term: chemokine (C-C motif) ligand 19 binding
Binding to chemokine (C-C motif) ligand 19.
Identifier: GO:0035757
Synonyms: CCL19 binding
Parent terms: is a C-C chemokine binding
